Organism: Homo sapiens
Source: Probes & Drugs

Targets (8):
- CYP2D6 (cytochrome P450 family 2 subfamily D member 6 (gene/pseudogene)): biochemical pActivity 6.1
- MAPT (microtubule associated protein tau): biochemical pActivity 5.15
- CYP2C19 (cytochrome P450 family 2 subfamily C member 19): biochemical pActivity 6.05
- CYP2C9 (cytochrome P450 family 2 subfamily C member 9): biochemical pActivity 6.0
- TGR: biochemical pActivity 6.85
- CYP3A4 (cytochrome P450 family 3 subfamily A member 4): biochemical pActivity 4.9
- CYP1A2 (cytochrome P450 family 1 subfamily A member 2): biochemical pActivity 5.55
- CTDSP1 (CTD small phosphatase 1): biochemical pActivity 5.1

Compound: PD228685
